Organism: Homo sapiens
Source: Enrichr library DepMap CRISPR GeneDependency CellLines 2023
Set type: genes whose CRISPR knockout reduces the fitness of a cancer cell line
Resource: https://depmap.org/

Genes (310):
ABRAXAS1, ACD, ADAM11, AHCYL1, AIFM1, AK2, AKIRIN1, ALDOC, ALG8, ANKRD52, AQP7, ASS1, ATP5MC2, ATRX, ATXN7L3, AVPR1A, B3GALT6, B3GAT3, BCDIN3D, BLTP2, BOLA3, BRAP, BRIP1, C1orf226, C3orf38,
CACNB3, CADM4, CAPRIN1, CCDC137, CCDC24, CCDC74B, CCNC, CDK6, CENPF, CEP131, CEP135, CEP295, CEPT1, CFDP1, CHTF8, CHUK, CIAO2A, CMIP, CNOT2, CPN2, CSH2, CTDNEP1, CXCL1, DAXX, DCAF11,
DCPS, DDN, DOCK7, DOT1L, DPPA5, DRAP1, DROSHA, DSCC1, DYNC1LI2, E2F3, EAF1, EDF1, EED, ELMO2, EMC4, EPOP, ERBB2, EXOC8, EXT1, EXT2, EXTL3, EZH2, FAF2, FAM222B, FAM91A1,
FAR2, FBLIM1, FERMT2, FGFR1, FMNL1, FOXO3, FXYD1, GATAD2A, GCN1, GET1, GGNBP2, GGTLC1, GNAI2, GOLGA8M, GPAT2, GTF2H5, H1-2, H2AC25, H2AC7, H2AC8, H3C11, HAPSTR1, HEMK2, HID1, HIKESHI,
HMGXB3, HNRNPA1, HSPA14, HYLS1, ICE2, ICMT, IDH3A, IER3IP1, IFNLR1, IMPDH2, INTS14, INTS15, IQCC, IRF2, ITGAV, ITGB5, IWS1, JUN, KDM8, KDSR, KHSRP, KIF14, KIF18B, KIF2C, KLHL11,
KMT2B, KNTC1, KRAS, KRT33A, KRTAP10-9, KRTAP4-3, LCE1B, LCE2D, LIN37, LRRC37A2, LSM12, MANF, MBTD1, MCPH1, MDM2, MDM4, MED23, MEMO1, MEN1, METTL1, METTL15, MEX3A, MRGPRX1, MRPL50, MYLK2,
MYO1H, MZT2A, NAA35, NACA2, NAF1, NCKAP1, NDE1, NFE2L3, NFKB2, NPAS1, NPEPPS, NPM3, NR2C2AP, NUDT17, NUP58, NWD1, OR2A5, OR4C46, OR4K1, OR8A1, OSBPL7, OST4, OTUB1, PCNP, PDCD5,
PDCD6IP, PDPR, PDS5A, PDZK1, PEX11B, PHF12, PIAS1, PIK3R4, PKN2, PKNOX1, PLEKHM1, PMM2, PNKP, POC1A, POLR1G, POM121, PPARGC1B, PPM1G, PRCC, PRDX2, PSME3, PSMF1, PSMG1, PTBP1, PTK2,
PTOV1, PTPN1, PUM1, PXN, RAC3, RAD54L2, RANBP1, RBSN, RCE1, RDM1, RELA, RFWD3, RHOA, RHPN1, RPP25L, RRAGA, RSAD1, SCG5, SCYL1, SHOC2, SINHCAF, SLC25A28, SLC25A5, SLC26A11, SLC2A1,
SLC35B2, SLC3A2, SLC4A7, SLC6A8, SLC7A5, SMPD4, SMS, SMURF2, SNRPA, SOS1, SP2, SPAG5, SPECC1L, SPEF1, SPMAP1, SPTSSA, SSBP3, ST3GAL3, STARD3, TACC3, TAF13, TAF1D, TAF5L, TBL1XR1, TDP2,
TEAD1, TEAD3, TEDC2, TEKT4, TEN1, TFPT, TGFBRAP1, THAP5, THEM5, TIPRL, TLX2, TMUB2, TOR1AIP2, TOR2A, TOX4, TRIO, TRNP1, TSC22D2, TSR3, TTC9C, TUBA1A, TUBB4B, TUBE1, TWF1, UBA5,
UBE2S, UBE2T, UBE2Z, UBIAD1, UCHL5, UFL1, UFM1, UNC119, UNC50, USP1, VCL, VEZT, VPS16, VPS36, VPS39, VPS45, VPS52, WBP4, WDR48, WDR73, XPC, XRCC2, XYLT2, YAP1, YPEL3,
ZFAND5, ZFC3H1, ZFP36L1, ZFP69, ZNF217, ZNF658, ZNF687, ZNFX1, ZW10, ZZZ3

Gene list: Mero-14
